GO term: regulation of gastric motility
Species: Homo sapiens
Database: Gene Ontology annotations
Description: Any process that modulates the frequency, rate or extent of gastric motility.
Identifier: GO:1905333
Parent terms: is a regulation of digestive system process
Regulates: regulates gastric motility
Child terms with annotated genes: regulation of gastric emptying (1)
Aspect: biological process
Evidence codes: IEA electronic annotation

Genes annotated directly (2):
- GHRL (ghrelin and obestatin prepropeptide): involved in, IEA
- GHSR (growth hormone secretagogue receptor): involved in, IEA

Further genes annotated to more specific terms (1):
NMU
